SNORA81 (Homo sapiens): relations recorded in curated interaction databases

SNORA81 interacts with RNU2-1 (IntAct) [PMID 27184079]; SMN1 (BioGRID) [PMID 30165668]; SMN2 (BioGRID) [PMID 30165668].